GeDiPNet 2023
Organism: Homo sapiens
Source: Enrichr
Each entry lists genes associated with a disease.

GLRA1, ATAD1, GLRB, GPHN, SLC6A5 (Hyperekplexia)
PRRT2, KCNQ2, KCNQ3, SCN8A, ATP1A2, SCN2A (Benign Epilepsy)
ATP6V1E1, USP9X, TNNC1, PRKAG2, TALDO1, TTN, TTN-AS1 (Biventricular Hypertrophy)
POLR1HASP, SEMA4B, CYP1B1, HLA-A, HLA-B, ST3GAL1 (Frontal Fibrosing Alopecia)
STRIP1, EFNB1, IRX5, ALX4, SIX2, ALX3, ALX1 (Frontonasal Dysplasia)
FUS, C9orf72, VCP, TBK1, CHCHD10, CHMP2B, SQSTM1, TARDBP (Frontotemporal Dementia With Motor Neuron Disease)
SLC12A3, SLC25A4, RRM2B, DBH, TWNK, CLCNKB, POLG2, POLG (Nocturia)
RET, MAX, TMEM127, GDNF, VHL, SDHD, KIF1B, SDHB (Paroxysmal Hypertension)
RET, EDN3, GDNF, BDNF, KIF1B, PHOX2B, MYO1H, ASCL1 (Ganglioneuroblastoma)
GLB1, NPC2, SMPD1, APOE, NPC1 (Sea-Blue Histiocytosis)
RET, DNAJC21, SRP54, SBDS, PCNT, RSPRY1 (Slipped Capital Femoral Epiphyses)
SPINK5, IL4R, IL21R, PLA2G7, MS4A2 (Ige Responsiveness, Atopic)
KCNE1, KCNQ1, KCNQ1OT1, SCN5A, SCN4B, KCNH2 (Congenital Long QT Syndrome)
PRKN, MAP3K1, PIK3CA, CDH1, CTNNB1, AKT1, OPCML, FGFR2 (Dysgerminoma)
C9orf72, DPYS, SLC2A1, ACAT1, TSEN2, TSEN54 (Extrapyramidal Dyskinesia)
TOR1A, SGCE, DYT15, DRD2, KCTD17 (Myoclonic Dystonia)
CRB1, MFRP, TMEM98, PRSS56, BEST1 (Nanophthalmos)
EMX2, COL4A1, SHH, TUBB2B, SIX3, EPG5, WDR62, WNT1 (Schizencephaly)
CRKL, BCR, EYA1, TCOF1, POLR1C, POLR1D, SIX1, MAPK1 (Fistula Of Branchial Cleft)
DDB2, ERCC4, ERCC5, ERCC2, ERCC3, NDP, XPA, XPC (Eye Neoplasms)
GABRB3, GABRA1, JRK, SLC2A1, GABRG2, CACNA1H (Punding)
VANGL1, ALX3, MSX2, ZSWIM6, TFAP2A (Dermoid Cyst)
MBTPS2, PSMB8, NLRP3, DNASE1L3, SLC29A3 (Episcleritis)
FCGR3B, HLA-DPA1, PTPN22, HLA-DPB1, CTLA4, PRTN3 (Granulomatosis With Polyangiitis)
SMARCB1, SUFU, TRH, NF2, PDGFB (Hypothalamic Hypothyroidism)
SMARCB1, TNFRSF11A, SUFU, NF2, PDGFB, DKK1, FGFR3 (Brain Stem Compression)
RAD51, DCC, TUBB3, NTN1, DNAL4 (Dysgenesis Of The Hippocampus)
MVK, CSF3R, SLC35C1, OTULIN, RAC2 (Neutrophilia)
VHL, PTEN, HIF1A, BMPR1A, NDRG1 (Hemangioblastoma)
EDNRB, EDN3, POLR2F, SNAI2, SOX10 (Waardenburg Syndrome)
ACVRL1, BMPR2, CAV1, EIF2AK4, ENG, KCNK3, SMAD9, TBX4 (Heritable Pulmonary Arterial Hypertension)
IL1A, PDGFRA, BCL2, MKI67, CD99 (Mesenchymal Chondrosarcoma)
FZD4, NDP, LRP5, PRSS23, AGT (Retinopathy)
MIR367, NIN, MIR302D, ZNF335, LARP7, MIR302CHG (Microcephalic Primordial Dwarfism)
ATOH7, FZD4, CRPPA, NDP, PAX6, BCOR, TSPAN12 (Persistent Hyperplastic Primary Vitreous)
SERPINC1, PIGM, F5, CD55, JAK2 (Hepatic Vein Thrombosis)
IL17RA, MBTPS2, KRT17, XIAP, IL10RB, IL10RA (Folliculitis)
LAMA3, LAMB3, BMS1, COL7A1, LAMC2, DLL4 (Congenital Localized Absence Of Skin)
DDR2, PTCH2, ABCC6, SUFU, COL11A1, PTCH1 (Calcification Of Falx Cerebri)
GLRA1, ATAD1, GLRB, GPHN, SLC6A5 (Hereditary Hyperekplexia)
